muscle contraction (GO:0006936)
Homo sapiens, miEAA, GO Annotations indirect mature

microRNAs (818):
hsa-let-7a-3p, hsa-let-7a-5p, hsa-let-7b-3p, hsa-let-7b-5p, hsa-let-7c-5p, hsa-let-7d-5p, hsa-let-7e-5p, hsa-let-7f-1-3p, hsa-let-7f-5p, hsa-let-7g-5p, hsa-let-7i-3p, hsa-let-7i-5p, hsa-miR-1-3p, hsa-miR-100-3p, hsa-miR-101-5p, hsa-miR-103a-2-5p, hsa-miR-106a-5p, hsa-miR-106b-5p, hsa-miR-10a-5p, hsa-miR-10b-5p, hsa-miR-1178-5p, hsa-miR-1182, hsa-miR-1185-1-3p, hsa-miR-1185-2-3p, hsa-miR-1185-5p,
hsa-miR-1200, hsa-miR-1224-3p, hsa-miR-1225-5p, hsa-miR-1226-5p, hsa-miR-1227-3p, hsa-miR-1228-3p, hsa-miR-122b-5p, hsa-miR-1233-3p, hsa-miR-1234-3p, hsa-miR-1236-3p, hsa-miR-1237-3p, hsa-miR-1237-5p, hsa-miR-1238-3p, hsa-miR-124-3p, hsa-miR-1248, hsa-miR-1252-3p, hsa-miR-1253, hsa-miR-1256, hsa-miR-1258, hsa-miR-125a-3p, hsa-miR-125a-5p, hsa-miR-125b-5p, hsa-miR-126-5p, hsa-miR-1261, hsa-miR-1268a,
hsa-miR-1268b, hsa-miR-1273c, hsa-miR-1273h-3p, hsa-miR-1273h-5p, hsa-miR-1276, hsa-miR-1277-5p, hsa-miR-1284, hsa-miR-1290, hsa-miR-1293, hsa-miR-1295b-5p, hsa-miR-1302, hsa-miR-1303, hsa-miR-1304-3p, hsa-miR-1305, hsa-miR-1306-5p, hsa-miR-130a-3p, hsa-miR-130a-5p, hsa-miR-130b-3p, hsa-miR-1321, hsa-miR-133a-3p, hsa-miR-133b, hsa-miR-1343-5p, hsa-miR-137-3p, hsa-miR-138-1-3p, hsa-miR-140-3p,
hsa-miR-141-3p, hsa-miR-143-3p, hsa-miR-143-5p, hsa-miR-144-3p, hsa-miR-145-5p, hsa-miR-1468-3p, hsa-miR-146a-3p, hsa-miR-146a-5p, hsa-miR-146b-3p, hsa-miR-147a, hsa-miR-148b-3p, hsa-miR-149-3p, hsa-miR-150-5p, hsa-miR-151a-5p, hsa-miR-151b, hsa-miR-155-5p, hsa-miR-1587, hsa-miR-15a-5p, hsa-miR-15b-5p, hsa-miR-16-5p, hsa-miR-17-3p, hsa-miR-17-5p, hsa-miR-181c-3p, hsa-miR-1825, hsa-miR-1827,
hsa-miR-185-5p, hsa-miR-186-3p, hsa-miR-190a-3p, hsa-miR-1910-3p, hsa-miR-1910-5p, hsa-miR-1912-3p, hsa-miR-1914-3p, hsa-miR-1915-3p, hsa-miR-1915-5p, hsa-miR-192-5p, hsa-miR-193b-5p, hsa-miR-195-5p, hsa-miR-196a-5p, hsa-miR-197-3p, hsa-miR-197-5p, hsa-miR-1976, hsa-miR-199a-5p, hsa-miR-199b-5p, hsa-miR-19a-3p, hsa-miR-19b-3p, hsa-miR-200a-3p, hsa-miR-200c-5p, hsa-miR-202-3p, hsa-miR-203b-3p, hsa-miR-203b-5p,
hsa-miR-204-3p, hsa-miR-206, hsa-miR-20a-5p, hsa-miR-20b-5p, hsa-miR-21-5p, hsa-miR-210-5p, hsa-miR-2110, hsa-miR-214-3p, hsa-miR-215-5p, hsa-miR-216b-5p, hsa-miR-218-5p, hsa-miR-223-5p, hsa-miR-2278, hsa-miR-2355-5p, hsa-miR-23a-3p, hsa-miR-23a-5p, hsa-miR-23b-3p, hsa-miR-23b-5p, hsa-miR-23c, hsa-miR-24-1-5p, hsa-miR-24-2-5p, hsa-miR-24-3p, hsa-miR-2467-3p, hsa-miR-25-3p, hsa-miR-25-5p,
hsa-miR-26a-1-3p, hsa-miR-26a-2-3p, hsa-miR-26a-5p, hsa-miR-26b-5p, hsa-miR-27a-3p, hsa-miR-27b-3p, hsa-miR-28-5p, hsa-miR-296-3p, hsa-miR-297, hsa-miR-29a-5p, hsa-miR-29b-2-5p, hsa-miR-300, hsa-miR-301a-3p, hsa-miR-301b-3p, hsa-miR-302a-3p, hsa-miR-302b-3p, hsa-miR-302b-5p, hsa-miR-302c-3p, hsa-miR-302d-3p, hsa-miR-302d-5p, hsa-miR-302e, hsa-miR-3064-5p, hsa-miR-30b-3p, hsa-miR-30c-1-3p, hsa-miR-30c-2-3p,
hsa-miR-3115, hsa-miR-3116, hsa-miR-3121-5p, hsa-miR-3122, hsa-miR-3124-3p, hsa-miR-3126-3p, hsa-miR-3126-5p, hsa-miR-3127-3p, hsa-miR-3128, hsa-miR-3132, hsa-miR-3134, hsa-miR-3135a, hsa-miR-3136-3p, hsa-miR-3145-5p, hsa-miR-3148, hsa-miR-3149, hsa-miR-3150b-3p, hsa-miR-3154, hsa-miR-3155a, hsa-miR-3155b, hsa-miR-3159, hsa-miR-3160-3p, hsa-miR-3161, hsa-miR-3162-5p, hsa-miR-3163,
hsa-miR-3165, hsa-miR-3166, hsa-miR-3167, hsa-miR-3170, hsa-miR-3173-3p, hsa-miR-3174, hsa-miR-3175, hsa-miR-3178, hsa-miR-3179, hsa-miR-3180, hsa-miR-3180-3p, hsa-miR-3180-5p, hsa-miR-3184-5p, hsa-miR-3186-5p, hsa-miR-3187-3p, hsa-miR-3190-3p, hsa-miR-3190-5p, hsa-miR-3194-5p, hsa-miR-3196, hsa-miR-3199, hsa-miR-3202, hsa-miR-320a-3p, hsa-miR-328-3p, hsa-miR-329-3p, hsa-miR-329-5p,
hsa-miR-331-3p, hsa-miR-335-3p, hsa-miR-335-5p, hsa-miR-338-3p, hsa-miR-339-5p, hsa-miR-340-5p, hsa-miR-342-5p, hsa-miR-34a-5p, hsa-miR-3529-5p, hsa-miR-3606-3p, hsa-miR-3606-5p, hsa-miR-3609, hsa-miR-3612, hsa-miR-3614-3p, hsa-miR-3616-3p, hsa-miR-3619-5p, hsa-miR-362-3p, hsa-miR-3620-5p, hsa-miR-3622a-3p, hsa-miR-3622a-5p, hsa-miR-3622b-3p, hsa-miR-363-5p, hsa-miR-3646, hsa-miR-3652, hsa-miR-365a-3p,
hsa-miR-365a-5p, hsa-miR-365b-3p, hsa-miR-365b-5p, hsa-miR-3660, hsa-miR-3661, hsa-miR-3662, hsa-miR-3663-3p, hsa-miR-3663-5p, hsa-miR-3665, hsa-miR-3666, hsa-miR-3672, hsa-miR-3675-3p, hsa-miR-3677-5p, hsa-miR-3679-3p, hsa-miR-3679-5p, hsa-miR-3680-5p, hsa-miR-3684, hsa-miR-3688-3p, hsa-miR-3689a-3p, hsa-miR-3689b-3p, hsa-miR-3689c, hsa-miR-3689d, hsa-miR-3691-3p, hsa-miR-3691-5p, hsa-miR-3692-3p,
hsa-miR-370-3p, hsa-miR-3714, hsa-miR-371b-3p, hsa-miR-372-3p, hsa-miR-373-3p, hsa-miR-376b-5p, hsa-miR-376c-5p, hsa-miR-377-5p, hsa-miR-378a-5p, hsa-miR-379-5p, hsa-miR-381-3p, hsa-miR-382-5p, hsa-miR-383-5p, hsa-miR-3907, hsa-miR-3911, hsa-miR-3913-5p, hsa-miR-3924, hsa-miR-3926, hsa-miR-3929, hsa-miR-3934-5p, hsa-miR-3937, hsa-miR-3941, hsa-miR-3944-5p, hsa-miR-3960, hsa-miR-3974,
hsa-miR-3976, hsa-miR-3978, hsa-miR-410-3p, hsa-miR-411-5p, hsa-miR-412-3p, hsa-miR-423-5p, hsa-miR-424-5p, hsa-miR-4251, hsa-miR-4252, hsa-miR-4257, hsa-miR-4261, hsa-miR-4269, hsa-miR-4270, hsa-miR-4271, hsa-miR-4276, hsa-miR-4279, hsa-miR-4282, hsa-miR-4291, hsa-miR-4293, hsa-miR-4294, hsa-miR-4295, hsa-miR-4297, hsa-miR-4298, hsa-miR-4306, hsa-miR-4313,
hsa-miR-4320, hsa-miR-4324, hsa-miR-4330, hsa-miR-4421, hsa-miR-4423-3p, hsa-miR-4423-5p, hsa-miR-4426, hsa-miR-4428, hsa-miR-4430, hsa-miR-4433a-3p, hsa-miR-4434, hsa-miR-4435, hsa-miR-4437, hsa-miR-4438, hsa-miR-4441, hsa-miR-4443, hsa-miR-4446-5p, hsa-miR-4448, hsa-miR-4451, hsa-miR-4454, hsa-miR-4458, hsa-miR-4464, hsa-miR-4467, hsa-miR-4477a, hsa-miR-4477b,
hsa-miR-4478, hsa-miR-4480, hsa-miR-4483, hsa-miR-4484, hsa-miR-4485-5p, hsa-miR-4488, hsa-miR-4496, hsa-miR-4497, hsa-miR-4500, hsa-miR-4505, hsa-miR-4506, hsa-miR-4509, hsa-miR-450a-1-3p, hsa-miR-4510, hsa-miR-4511, hsa-miR-4514, hsa-miR-4515, hsa-miR-4516, hsa-miR-451a, hsa-miR-4520-3p, hsa-miR-4524a-3p, hsa-miR-4524b-3p, hsa-miR-4526, hsa-miR-4533, hsa-miR-4534,
hsa-miR-4535, hsa-miR-4536-5p, hsa-miR-4537, hsa-miR-454-3p, hsa-miR-455-3p, hsa-miR-4635, hsa-miR-4638-3p, hsa-miR-4639-3p, hsa-miR-4639-5p, hsa-miR-4644, hsa-miR-4646-5p, hsa-miR-4647, hsa-miR-4648, hsa-miR-4649-3p, hsa-miR-4650-3p, hsa-miR-4651, hsa-miR-4652-5p, hsa-miR-4662a-5p, hsa-miR-4662b, hsa-miR-4664-5p, hsa-miR-4666a-3p, hsa-miR-4668-3p, hsa-miR-4671-3p, hsa-miR-4674, hsa-miR-4676-5p,
hsa-miR-4680-5p, hsa-miR-4683, hsa-miR-4684-3p, hsa-miR-4684-5p, hsa-miR-4687-5p, hsa-miR-4690-3p, hsa-miR-4691-5p, hsa-miR-4692, hsa-miR-4694-3p, hsa-miR-4695-3p, hsa-miR-4695-5p, hsa-miR-4696, hsa-miR-4697-5p, hsa-miR-4698, hsa-miR-4699-3p, hsa-miR-4699-5p, hsa-miR-4701-5p, hsa-miR-4708-5p, hsa-miR-4710, hsa-miR-4712-5p, hsa-miR-4713-5p, hsa-miR-4714-3p, hsa-miR-4716-3p, hsa-miR-4716-5p, hsa-miR-4717-3p,
hsa-miR-4719, hsa-miR-4720-5p, hsa-miR-4721, hsa-miR-4722-3p, hsa-miR-4722-5p, hsa-miR-4724-5p, hsa-miR-4725-3p, hsa-miR-4728-5p, hsa-miR-4731-3p, hsa-miR-4732-5p, hsa-miR-4735-5p, hsa-miR-4736, hsa-miR-4739, hsa-miR-4744, hsa-miR-4747-5p, hsa-miR-4748, hsa-miR-4752, hsa-miR-4755-3p, hsa-miR-4755-5p, hsa-miR-4756-5p, hsa-miR-4761-5p, hsa-miR-4766-5p, hsa-miR-4768-3p, hsa-miR-4768-5p, hsa-miR-4770,
hsa-miR-4771, hsa-miR-4772-5p, hsa-miR-4773, hsa-miR-4775, hsa-miR-4778-3p, hsa-miR-4779, hsa-miR-4781-3p, hsa-miR-4784, hsa-miR-4786-3p, hsa-miR-4789-3p, hsa-miR-4789-5p, hsa-miR-4793-3p, hsa-miR-4794, hsa-miR-4796-3p, hsa-miR-4798-3p, hsa-miR-4799-3p, hsa-miR-4801, hsa-miR-483-3p, hsa-miR-483-5p, hsa-miR-484, hsa-miR-485-5p, hsa-miR-488-3p, hsa-miR-490-3p, hsa-miR-491-3p, hsa-miR-494-3p,
hsa-miR-495-3p, hsa-miR-497-5p, hsa-miR-498-5p, hsa-miR-5006-3p, hsa-miR-500a-5p, hsa-miR-500b-3p, hsa-miR-501-3p, hsa-miR-501-5p, hsa-miR-5011-5p, hsa-miR-502-3p, hsa-miR-502-5p, hsa-miR-504-5p, hsa-miR-505-3p, hsa-miR-506-5p, hsa-miR-507, hsa-miR-508-5p, hsa-miR-5088-3p, hsa-miR-5089-3p, hsa-miR-5089-5p, hsa-miR-5094, hsa-miR-510-3p, hsa-miR-511-3p, hsa-miR-512-3p, hsa-miR-513a-3p, hsa-miR-513c-3p,
hsa-miR-513c-5p, hsa-miR-514b-5p, hsa-miR-5189-3p, hsa-miR-518a-5p, hsa-miR-5190, hsa-miR-5192, hsa-miR-5193, hsa-miR-5194, hsa-miR-5195-3p, hsa-miR-5196-5p, hsa-miR-5197-3p, hsa-miR-519d-3p, hsa-miR-519d-5p, hsa-miR-520a-3p, hsa-miR-520b-3p, hsa-miR-520c-3p, hsa-miR-520d-3p, hsa-miR-520e-3p, hsa-miR-520g-3p, hsa-miR-520h, hsa-miR-526b-3p, hsa-miR-526b-5p, hsa-miR-527, hsa-miR-541-3p, hsa-miR-542-3p,
hsa-miR-544a, hsa-miR-544b, hsa-miR-545-3p, hsa-miR-548aa, hsa-miR-548ah-5p, hsa-miR-548aj-5p, hsa-miR-548ap-3p, hsa-miR-548at-5p, hsa-miR-548aw, hsa-miR-548c-3p, hsa-miR-548f-5p, hsa-miR-548g-5p, hsa-miR-548s, hsa-miR-548t-3p, hsa-miR-548x-5p, hsa-miR-550a-3p, hsa-miR-552-3p, hsa-miR-556-3p, hsa-miR-557, hsa-miR-5571-5p, hsa-miR-5581-5p, hsa-miR-5582-5p, hsa-miR-5584-5p, hsa-miR-5587-5p, hsa-miR-5588-5p,
hsa-miR-5589-3p, hsa-miR-561-5p, hsa-miR-562, hsa-miR-567, hsa-miR-5680, hsa-miR-5681a, hsa-miR-5683, hsa-miR-5685, hsa-miR-5688, hsa-miR-5689, hsa-miR-569, hsa-miR-5690, hsa-miR-5692a, hsa-miR-5693, hsa-miR-5694, hsa-miR-5697, hsa-miR-5699-3p, hsa-miR-570-3p, hsa-miR-5703, hsa-miR-5708, hsa-miR-574-5p, hsa-miR-575, hsa-miR-576-3p, hsa-miR-578, hsa-miR-5787,
hsa-miR-582-5p, hsa-miR-588, hsa-miR-590-3p, hsa-miR-593-3p, hsa-miR-599, hsa-miR-603, hsa-miR-6073, hsa-miR-6077, hsa-miR-608, hsa-miR-6081, hsa-miR-6086, hsa-miR-6088, hsa-miR-6124, hsa-miR-6127, hsa-miR-6129, hsa-miR-6130, hsa-miR-6131, hsa-miR-6133, hsa-miR-6134, hsa-miR-615-3p, hsa-miR-6165, hsa-miR-619-5p, hsa-miR-623, hsa-miR-625-5p, hsa-miR-627-3p,
hsa-miR-629-3p, hsa-miR-630, hsa-miR-631, hsa-miR-633, hsa-miR-640, hsa-miR-642a-3p, hsa-miR-642b-3p, hsa-miR-644a, hsa-miR-646, hsa-miR-6499-3p, hsa-miR-650, hsa-miR-6501-5p, hsa-miR-6504-3p, hsa-miR-6504-5p, hsa-miR-6506-5p, hsa-miR-651-3p, hsa-miR-6510-5p, hsa-miR-6511a-5p, hsa-miR-6511b-5p, hsa-miR-6512-3p, hsa-miR-6513-5p, hsa-miR-6516-5p, hsa-miR-652-3p, hsa-miR-654-5p, hsa-miR-658,
hsa-miR-660-3p, hsa-miR-661, hsa-miR-664a-5p, hsa-miR-665, hsa-miR-670-3p, hsa-miR-671-3p, hsa-miR-6715a-3p, hsa-miR-6715b-3p, hsa-miR-6715b-5p, hsa-miR-6718-5p, hsa-miR-6720-5p, hsa-miR-6721-5p, hsa-miR-6727-3p, hsa-miR-6730-5p, hsa-miR-6731-5p, hsa-miR-6732-5p, hsa-miR-6734-5p, hsa-miR-6737-5p, hsa-miR-6738-5p, hsa-miR-6740-5p, hsa-miR-6742-3p, hsa-miR-6742-5p, hsa-miR-6745, hsa-miR-6746-5p, hsa-miR-6747-3p,
hsa-miR-6747-5p, hsa-miR-6748-5p, hsa-miR-6749-3p, hsa-miR-6750-5p, hsa-miR-6752-3p, hsa-miR-6752-5p, hsa-miR-6754-3p, hsa-miR-6754-5p, hsa-miR-6755-5p, hsa-miR-6756-3p, hsa-miR-6756-5p, hsa-miR-6757-3p, hsa-miR-6758-3p, hsa-miR-6760-5p, hsa-miR-6764-5p, hsa-miR-6765-3p, hsa-miR-6766-5p, hsa-miR-6768-5p, hsa-miR-6769a-3p, hsa-miR-6769a-5p, hsa-miR-6769b-5p, hsa-miR-6770-5p, hsa-miR-6771-3p, hsa-miR-6771-5p, hsa-miR-6776-5p,
hsa-miR-6778-3p, hsa-miR-6779-3p, hsa-miR-6779-5p, hsa-miR-6780a-3p, hsa-miR-6780a-5p, hsa-miR-6780b-5p, hsa-miR-6782-3p, hsa-miR-6782-5p, hsa-miR-6783-5p, hsa-miR-6784-3p, hsa-miR-6785-5p, hsa-miR-6786-5p, hsa-miR-6788-5p, hsa-miR-6790-3p, hsa-miR-6790-5p, hsa-miR-6791-3p, hsa-miR-6792-3p, hsa-miR-6793-3p, hsa-miR-6794-3p, hsa-miR-6794-5p, hsa-miR-6798-5p, hsa-miR-6799-5p, hsa-miR-6801-3p, hsa-miR-6801-5p, hsa-miR-6802-3p,
hsa-miR-6805-5p, hsa-miR-6808-5p, hsa-miR-6810-3p, hsa-miR-6811-5p, hsa-miR-6812-5p, hsa-miR-6814-5p, hsa-miR-6816-5p, hsa-miR-6818-3p, hsa-miR-6818-5p, hsa-miR-6819-5p, hsa-miR-6821-3p, hsa-miR-6822-3p, hsa-miR-6822-5p, hsa-miR-6823-5p, hsa-miR-6827-5p, hsa-miR-6828-5p, hsa-miR-6829-3p, hsa-miR-6832-5p, hsa-miR-6833-3p, hsa-miR-6834-5p, hsa-miR-6835-5p, hsa-miR-6838-5p, hsa-miR-6840-3p, hsa-miR-6842-3p, hsa-miR-6842-5p,
hsa-miR-6843-3p, hsa-miR-6845-3p, hsa-miR-6847-5p, hsa-miR-6848-3p, hsa-miR-6851-5p, hsa-miR-6853-5p, hsa-miR-6855-5p, hsa-miR-6858-3p, hsa-miR-6861-5p, hsa-miR-6862-3p, hsa-miR-6863, hsa-miR-6864-3p, hsa-miR-6867-3p, hsa-miR-6867-5p, hsa-miR-6868-3p, hsa-miR-6868-5p, hsa-miR-6869-5p, hsa-miR-6871-5p, hsa-miR-6873-3p, hsa-miR-6873-5p, hsa-miR-6875-3p, hsa-miR-6875-5p, hsa-miR-6878-5p, hsa-miR-6880-5p, hsa-miR-6881-3p,
hsa-miR-6883-5p, hsa-miR-6884-5p, hsa-miR-6888-5p, hsa-miR-6890-5p, hsa-miR-6891-5p, hsa-miR-6893-3p, hsa-miR-6893-5p, hsa-miR-6895-3p, hsa-miR-7-1-3p, hsa-miR-7-2-3p, hsa-miR-7-5p, hsa-miR-7106-5p, hsa-miR-7107-5p, hsa-miR-7109-3p, hsa-miR-7110-5p, hsa-miR-7111-3p, hsa-miR-7113-3p, hsa-miR-7151-3p, hsa-miR-7158-3p, hsa-miR-7160-5p, hsa-miR-7162-3p, hsa-miR-744-3p, hsa-miR-7515, hsa-miR-760, hsa-miR-761,
hsa-miR-764, hsa-miR-765, hsa-miR-766-3p, hsa-miR-767-5p, hsa-miR-770-5p, hsa-miR-7703, hsa-miR-7843-3p, hsa-miR-7847-3p, hsa-miR-7851-3p, hsa-miR-7854-3p, hsa-miR-7855-5p, hsa-miR-7977, hsa-miR-8052, hsa-miR-8056, hsa-miR-8057, hsa-miR-8062, hsa-miR-8069, hsa-miR-8072, hsa-miR-8075, hsa-miR-8082, hsa-miR-8085, hsa-miR-8485, hsa-miR-873-5p, hsa-miR-874-5p, hsa-miR-876-5p,
hsa-miR-877-3p, hsa-miR-877-5p, hsa-miR-887-5p, hsa-miR-888-3p, hsa-miR-9-3p, hsa-miR-921, hsa-miR-922, hsa-miR-92a-2-5p, hsa-miR-92a-3p, hsa-miR-92b-3p, hsa-miR-93-3p, hsa-miR-93-5p, hsa-miR-939-5p, hsa-miR-940, hsa-miR-944, hsa-miR-9500, hsa-miR-98-3p, hsa-miR-98-5p
